Organism: Danio rerio
Source: FishEnrichr library GO Cellular Component 2018
Set type: genes annotated to a Gene Ontology cellular component

Genes (20):
- kat7a (lysine acetyltransferase 7a)
- kat6b (lysine acetyltransferase 6B)
- rsf1a (remodeling and spacing factor 1a)
- kat6a (lysine acetyltransferase 6A)
- elp2 (elongator acetyltransferase complex subunit 2)
- phf10 (PHD finger protein 10)
- kat5a (lysine acetyltransferase 5a)
- dpf1 (double PHD fingers 1)
- kat5b (lysine acetyltransferase 5b)
- dpf3 (double PHD fingers 3)
- kat7b (lysine acetyltransferase 7b)
- dpf2 (double PHD fingers 2)
- kat8 (lysine acetyltransferase 8)
- dpf2l (D4, zinc and double PHD fingers family 2, like)
- phf20b (PHD finger protein 20, b)
- morf4l1 (mortality factor 4 like 1)
- phf20a (PHD finger protein 20, a)
- elp4 (elongator acetyltransferase complex subunit 4)
- rsf1b
- kansl3 (KAT8 regulatory NSL complex subunit 3)

Gene list: histone acetyltransferase complex (GO:0000123)
